Organism: Caenorhabditis elegans
Source: Gene Ontology annotations
Aspect: cellular component
Evidence codes: IDA direct assay; IEA electronic annotation

Genes annotated directly (1):
- ilys-3 (Invertebrate-type lysozyme 3): located in, IDA PMID:27525822; IEA

GO term: recycling endosome lumen
The volume enclosed by the membranes of a recycling endosome.
Identifier: GO:0034777
Parent terms: is a endosome lumen; part of recycling endosome
